Organism: Homo sapiens
Source: Harmonizome dataset DisGeNET Gene-Phenotype Associations
Set type: phenotype
Association: gene-phenotype associations curated from genetic association studies
Measurement: genetic association by data aggregation from genome-wide association and other genetic association studies

Genes (17):
ALG1, COQ9, CPT2, DNM1L, EXOC6B, FLG, IRF3, KMT2A, MDH2, MECP2, RANBP2, TANGO2, TBK1, TGFB1, TRAF7, UNC80, YARS2

Gene set: Encephalopathy
Link: https://www.disgenet.org/browser/0/1/0/C0751267
